Organism: Homo sapiens
Source: Harmonizome dataset TISSUES Text-mining Tissue Protein Expression Evidence Scores
Set type: tissue
Association: protein-tissue associations from automated text-mining of biomedical literature
Measurement: association by text-mining

Genes (1641):
EGFR, ATP2C1, AKT1, PCSK9, TP53, CASP3, BAX, NRAS, BIRC5, KRAS, MTOR, HRAS, BCL2L1, TNFSF10, MET, CDH1, PTEN, TNFRSF10B, CASP9, NKX2-1, CCND1, PTGS2, SYP, CDKN1A, STAT3,
ERCC1, PARP1, CASP8, EML4, RBM5, MSANTD3, H2AX, ANXA5, CHGA, MAP2K1, ZEB1, NEMF, MMP9, XIAP, STK11, ERBB2, SRC, JUN, MMP2, CCNB1, DESI2, HDAC9, IGF1R, SFTPB, NDUFC2,
CDK4, MAPK3, ATM, CDC25C, BCL2L11, TRIB2, HSP90AA1, CDKN2A, MIR186, TYMS, MDM2, CDK2, AREG, BCL2, MIRLET7C, ABCC10, KHDC4, CDH2, NR2C2AP, RAC3, MYLKP1, RAC1, WDR48, SLC10A3, DEPDC1B,
USP25, PARD6A, RAD51, SBNO1, RAB5A, FBXW5, BIRC3, SNX1, JOSD1, ERBB3, MCL1, ENO2, VEGFA, HIF1A, FOXM1, CDK1, HDGF, ZNF746, ESR2, FZD9, NCAM1, TOP1, PPARG, ALPK2, ALK,
NQO1, GPRC5A, KRR1, ABCG2, KIF5B, BRMS1, LETM2, SKP2, AXL, USP1, BRMS1L, CDK6, DCK, RPS6KB1, ATXN3L, RIOK1, CFAP45, APAF1, TGFBRAP1, H3-7, H3-3B, H3-3A, MIR145, HPGD, CHEK1,
KDM2A, MAPK8, RBM3, ABCC1, TNFRSF10A, ATG2B, EPHB6, EIF5A2, TNS1, DDIT3, BIRC2, RALBP1, HS3ST3A1, SRSF1, EIF4EBP1, DIABLO, WNT7A, ECT2, E2F1, PHLPP2, CIP2A, UFL1, MED19, AIFM1, PRR13,
CDKN1B, VPS41, IL24, CDK20, FN1, BIRC7, TIFA, SPANXB1, CCDC59, TYMP, HMGA1, PPP2R2A, GRP, DNTT, TM4SF5, CHRNA4, NOTCH1, ATF4, DENND2D, TOMM5, CFLAR, USP14, ESR1, PSMD1, PRKDC,
LCN1, EZH2, ABCC3, RHAG, ABCB1, DNAJB8, KEAP1, CD44, ID1, MTA1, RNASEH1, EIF4E, RARB, HDAC1, TERT, BRS3, PKP3, S100P, MVP, TGFB1, MIR212, TIMM50, S100A2, MRM2, PIK3CA,
ASMTL, APIP, ZNF12, KRT7, PRDX1, DDT, EIF2B4, COL18A1, RASSF8, RRM1, FTSJ3, RASSF5, TBC1D10A, KRT8, GADD45A, GNG11, RASSF1, SSTR2, FGF2, PCSK7, PROM1, SF3B1, PXN, AKT1S1, EIF2AK3,
ADGRB3, MIR21, TSPYL5, FHIT, TWIST1, MMP7, GSTP1, CREB1, ANLN, RET, EVA1A, EREG, SP1, RASGEF1A, SPANXA1, SPANXA2, TM4SF4, NANOG, IGF1, TUSC2, TSPYL1, XPO6, GSPT1, IGFBP3, RAD9A,
PTGER4, NFKBIA, XAGE2, TNF, HTATIP2, TEX15, PEA15, ADAM9, CCNL2, NPRL2, ELMO2, MIR95, TSPYL4, RB1, RALA, MCM4, CRK, LPAR1, DHDH, FASLG, MIR222, CTNND1, JAK1, DLC1, PCDH20,
AKT2, ERRFI1, ZHX2, DIXDC1, CASP7, MIR27B, AHR, ID3, ROCK1, PRDX5, CYP1B1, GRPR, CDC25A, PTPA, WWTR1, NAPRT, NOTCH3, MIR93, CAV1, PLAU, MAP2K3, CCNY, RASSF3, ADGRA2, EPHA2,
PCSK4, BTG1, MAP4K3, EGR1, NSD3, NFE2L2, SLC31A1, ASCL1, OGG1, TYRO3, GATA2, UACA, EIF4B, CCNE1, MIR192, SOX2, MIR98, TRO, ARAP1, UGCG, USP8, NUBPL, MIR221, CABYR, ABCB9,
PIAS3, CDC25B, NOTCH4, MTHFD2, EFNB3, CRKL, ITGA11, COX17, EFEMP1, TRIB3, SGO1, TIAM2, ANKRD6, ANXA1, MEN1, PSMA5, NAPSA, ENDOG, PPM1D, RACK1, DYRK3, PPARD, PHLPP1, BECN1, MED1,
HIPK1, PI15, PLK1, CRYZ, RAP1GDS1, DOK4, EIF3A, GFRA3, SAMSN1, LRPPRC, ATF3, STK38L, TRAP1, TXN, POU3F2, MDK, SFTPA1, SFN, JUND, XRCC6, CREBBP, PTPN14, KIF14, DHX15, VIL1,
TRIM33, EFHD2, RECK, WDR77, TNFRSF21, CERS5, MCRS1, DUS2, SIRT1, PRMT6, RNF6, STMN3, DNMT1, HNRNPA3, RARS1, SSTR5, HNF4A, MUC1, SMAD3, MCRIP2, SQSTM1, VPS4B, MIR148B, RELA, KRT20,
SPNS2, E2F3, ITPKA, TOP3A, PPP2R1B, KRT18, CCDC6, ING4, ZEB2, CXCL8, CD82, ATG5, FGF9, MAGEB2, DDIT4, C4BPA, SSRP1, CERS6, FGFR1, CXCL5, NTRK2, IFNB1, PCNA, SMG1, GPC5,
DNMT3B, EMP3, PURB, SEPHS1, JAK2, KRT9, PCCA, CERS1, TDRD1, CASS4, NMNAT2, CEACAM6, CACNA2D2, FANCD2, SOD2, PLK2, FANCA, YBX1, HOXA5, CCNDBP1, SELENBP1, SIRT6, DUSP1, LPAR3, ERCC4,
KLF6, CXCL12, HHAT, NHERF4, FOSL1, NCOA4, DDR1, MIF, SEMA4B, NDC80, LAMTOR5, MIR184, AKR1C2, TFAP2A, TBXAS1, GSTA3, RRM2, MUC5B, PSMA1, SNAI2, GSTA4, GSTA2, NBR1, LIMK1, SOCS3,
DUT, GSTA1, NLE1, SST, TXNRD1, NANOS1, PTGES, MMP15, CNN1, BCAR1, HMGB1, IL1B, VDAC1, ICAM1, CFTR, CYP1A1, NR3C1, TJP1, HNRNPA2B1, ACE2, HSPA4, CD46, IFNA1, HBE1, CAT,
ADPGK, RIGI, CSF2, ALB, IL6, BUD23, OCLN, LAYN, SESN2, AXIN1, PROS2P, MAP1LC3B, IRF3, PPP1R13L, NFATC2IP, ALDH1L1, SLPI, FADD, KAT5, SFTPC, CADM1, TM4SF1, DNAH8, DEFB4A, GSTM2,
PNMA1, CXCL10, PARG, SMAD2, CCND3, TFRC, DECR1, SARS1, IFNL1, STAT1, FBXO17, F2RL1, HSF1, ADH5, PLA2G4A, XBP1, HMOX1, HDGFL3, MX1, PCBP1, ABCA3, AQP5, CCL2, PEBP4, DDX19A,
SCNN1A, AURKB, ALDH1A1, USP47, SLC17A9, IL1A, SIPA1L2, ERCC5, HOXD3, HIPK4, CLCA1, TP53I3, SKA2, RGS11, MMP10, SCGB1A1, CTNNB1, MAPK14, ASB12, AKR1C1, GPX1, MAP4, ELANE, PI3, PPP1R13B,
BBC3, SFTPA2, FTH1, IFNL2, SFTPD, INTS7, AKR1B10, ITGA2, CCNE2, GPX5, GPX4, CLDN7, TNFRSF1A, FTL, CARD17P, KCNN4, PARP3, MGMT, TIMP1, SEBOX, AKR1A1, CALU, RBMS1, ERBB4, ROMO1,
PDE4A, FOS, HK2, TGM1, RNF111, SLC28A1, TM4SF20, PALM3, VEGFC, STAT2, TIMM8B, HPSE, TIMP2, FLT1, P2RY6, SEMA3B, VDAC2, ARPC5, TLCD3A, MYO19, INS, ISG20, FAM133A, CLDN1, XPA,
HSPA8, CCR7, H4C3, H4C2, H4C1, H4C6, H4C5, H4C4, H4C12, H4C11, H4C9, H4C8, H4C15, H4C14, H4C13, H4C16, NHERF1, CCL5, TUBA1A, CD40LG, F2, TK1, ATR, CCPG1, MINDY3,
TAGLN2, MAPK9, SORBS2, VCAM1, LRRC24, CDCA7L, RCHY1, GSR, GSTM4, TMPRSS2, TBC1D8, CIMIP1, TLR3, DAB2, TLR4, MAP2, COMMD1, NDRG1, USP30, CD55, CERS2, NR1I2, MRPS7, POLD4, GCG,
CAPN8, MAGOH, SLC35B3, SPHK1, SCGB3A1, RBM8A, CD59, GPBAR1, KCNE3, MAPT, MMP1, ACO2, MAGOHB, PLA2G10, PRMT1, NOS2, CBR1, ALDH1L2, CMC2, PTGS1, TF, INHBA, GSTM3, HDAC6, DDIAS,
ITIH3, PLAAT4, KREMEN1, CCR3, ERN1, PTGR2, ARIH1, IL4, CSRNP1, ILKAP, ANXA2, PYY, PIGR, ALKBH2, SFRP1, PLK3, WIF1, FUT8, EPAS1, ISG15, ITGA3, VPS26B, IRF1, IREB2, BRD4,
TOB1, MAVS, AIMP2, PLA2G2A, EIF5A, KCNQ1, CT47A9, TRAT1, CCL13, ELMOD2, HDAC2, SLC35F2, IFIT2, GAPDH, IL22RA2, WNT3A, CD40, CTSL, GSK3B, C19orf48P, GABBR2, FPGS, LAMP1, UGT1A10, ACO1,
PTBP1, UGT1A8, TMSB15A, ALDH3A1, NFE2L3, B4GALT6, CERK, PTRH2, DHFR, ADAM17, CD63, FDXR, HSPBP1, TOPBP1, TSPO, BRCA1, CHD6, CTSD, NEDD9, SULF1, SCNN1G, PRMT5, VTCN1, CAPN12, MDM4,
EDAR, SLC34A2, MYD88, MT1X, CYP4F2, IL31, GPR119, GSS, ITGAV, VPS26A, SLC4A2, GLP1R, CAPRIN2, HERPUD1, HSP90B1, RHOB, ENO1, HNRNPC, S100A11, FAF1, UBA7, BMP2, THOC1, ATP11C, EP300,
DRAM1, CAMP, BAD, BAG3, FSCN1, CASP2, HNRNPDL, TMPRSS4, FAM3C, PRKAA2, AKAP13, SPP2, ADCY10, PSEN2, KCTD10, DPP4, CCL26, FBXO45, EPRS1, MALT1, ARIH2, CEBPG, IRF7, MEOX2, CCAR1,
KCNK1, ZBP1, IFIT1, ARHGAP10, UBC, SNAI1, GLYCTK, RARG, ZNF160, ATF6, FCN2, SCP2, SKIL, PDIA4, HDAC4, MDC1, MPHOSPH9, RPS27A, ITGB4, DDX19B, KDR, XPC, CYP2B6, PDCD4, CBR3,
ADCY2, USF2, BEST4, ACER2, ESF1, MUC4, SULT1A4, ASGR2, TLR5, UQCRFS1, GPLD1, PRDX6, GIP, TUBA1B, TLR2, USP3, GADD45B, CD4, UBB, TENM2, MIR190A, PTAFR, MAP2K6, GLB1, ANXA4,
NUCLEOLIN, TXNL1, PLD2, ALKBH3, SMAD4, ZNF148, RPL39L, CLDN11, DKK1, IGDCC4, CT83, GOPC, TUBD1, PBX2, MND1, CXCL6, GJA1, CYP2F1, FKBP8, XRCC5, LCN2, PPP1CA, RNASEL, DDX21, ADGRG1,
CNTROB, SLC7A2, RND3, CASP4, PMEPA1, DNMT3A, CXCL1, GDF15, KNG1, ACTG1, PLP2, NFKBIB, AMBP, PLCB4, ROBO4, RPTOR, KCNK5, RPL39, ABCC2, CLSPN, MYC, CDAN1, ACTB, MYH14, UNG,
SLC25A23, IFIT5, SKA1, THY1, GPR65, TGFBR3, NME1, DCLK3, SLC6A14, DNAI2, MAP3K14, TNFRSF10D, RUNX3, CFL1, RCVRN, MSLN, PPIA, CENPW, NIPSNAP1, SLC6A1, MIR17, SULT1A1, IKBKB, LYZ, ZNF224,
CD80, GRHPR, FECH, STK3, IL22RA1, BMI1, ATG12, TNFSF12, PPIG, NTPCR, UTP20, WASF2, FOLH1, TLE5, WDR45, FCN1, SCN3A, DCAF1, TOP2B, CDK7, NECTIN1, GPR32, CST7, KMT5B, PGF,
PHF13, CSPP1, XRCC4, HMGN5, CYSLTR2, CPA2, AFDN, APOL2, MTA3, TP53BP2, SLC39A8, ITPRIPL2, IQCB1, MIR203A, DNASE1L3, RPS6KA1, GOLGA2, PDCD5, USP33, IL4I1, CCL11, SIGIRR, NECTIN4, SERPINB5, GLP2R,
IL17RA, CTR9, E2F4, ABCC13, FGG, LIMD1, CLDN14, CIDEB, SCN8A, CASP6, MAPRE1, FBXO43, SLC7A7, PLA2G1B, PARK7, PCSK1, DRD5, BEST2, DKK4, KCNJ12, CA4, GRIN3B, E2F5, SLC7A6, CALR,
TOMM7, SLC12A1, RYK, CYP24A1, KCNMA1, SLC7A1, CXCL3, MMP3, STC1, STAT6, CDH11, MED12L, HMGA2, SERPINE1, SHPRH, EEF1A1, CPA1, GPR162, TRAF4, NAMPT, CCL21, VDR, FZD7, BSND, FZD2,
RPL11, FFAR2, FUT4, SLC7A4, FFAR4, CSAG3, CSAG2, GABRE, MVD, DERL1, OCA2, THAP1, JUP, SLC4A4, FGF7, ESPL1, AGR2, DDB2, LRPAP1, B4GALT7, BACE2, EZR, HLA-A, HDAC3, VCP,
RRM2B, KCNJ16, CYB5A, PHLDA1, FCGRT, UGT1A3, ALPG, ALPL, ALPP, AKAP12, APC, LAP3, GABPB1, MBTPS1, PIGA, CLCN6, SAMD14, XAGE1B, PTK6, EPCAM, MGAT3, TAS2R9, GRM8, YBX3, LPO,
SLC28A2, ITGB1, GSK3A, TANK, HADHB, RXRA, TCF7L2, CD58, STK38, MELTF, KCNQ5, CHST11, DKK2, NOX5, PIN1, UGT1A7, UCHL3, XRCC2, ADAM8, IVL, GART, RPS6, SLC26A4, UGT1A5, CDH6,
UGT1A4, SPINK6, GNAT3, CPSF4, HDAC8, NPC2, HLA-B, ANTXR1, ST6GALNAC3, ZBTB7A, MUC2, COASY, TMEM135, AZGP1, YY1, MYH2, UGT1A9, TRADD, PCSK2, BMPR1B, ALOX15, EIF4H, RAD51C, PDGFRA, HOXB9,
RNASEH2A, EEF1A2, PSMB5, ULBP2, PVR, SCGB1D2, CDKN2D, HBEGF, CCK, TRPC5, SYCP3, ARID1A, GRIK4, CTSB, TGFBR2, LOX, IL2, CSF1R, BUB1, KCNJ3, ULBP1, STMN1, PHYH, CNTN3, DYNLT4,
HYOU1, PTHLH, AKR1C4, DPYD, ATP5PO, PPY, FAU, RPL23, COL4A2, S100B, RAD51D, VRK2, SMAD5-AS1, DSG3, RAPGEF4, TNFRSF6B, C3, HPRT1, SKP1, UBE2C, GHRL, CUL1, GCLC, NMI, MMP12,
STK26, ESM1, HK1, ENOX2, HMGCR, TCL1B, ACTC1, SLC22A3, SERPINB2, SCARF1, RPS7, ADRB2, B2M, IL17RC, TGFB2, MAPKAPK2, SLC22A2, TGM2, A4GALT, PPIF, ATRX, BHLHE40, LETM1, H2AC14, H2AC7,
H2AC12, XAF1, ASGR1, CXADR, H2AJ, PNO1, MACROH2A2, CCNA1, HTR1E, GZMA, VPS72, OPN3, H2AC17, H2AB1, ADM2, H2AB2, H2AZ2, CCL3, TIMELESS, H2AC11, BHLHE23, MGAM, FSCN3, BCAS2, PLA2G2D,
ITGB3, CSGALNACT2, PAK1, CCL17, H2AC8, H2AC4, PSMB4, ABCB6, WWOX, IFI35, DSG1, NGF, EMP1, MAPK11, SIL1, MYH7, FKBP4, FSCN2, SLC25A18, MCM2, RNF17, LPAR5, ICAM2, MYOM3, MAEA,
ROR1, IFITM3, TUBB4B, APLF, HMGB2, RAB11FIP1, ARHGAP17, ANO7L1, CCDC88C, NNAT, NKRF, SLC3A2, SMAD7, NKAIN2, POPDC1, PLG, FLNB, TRPA1, NTRK3, GNA15, COX7A1, IGBP1, SASH1, MACROH2A1, EN1,
DVL1, SLC22A1, GNA11, AGER, RPS15A, ATIC, ICAM4, ADAMTS12, RAD50, CD3D, ACAA1, CSF1, GPRC6A, CHST14, FFAR1, TCF7, ACP3, CHRM3, ACAA2, GCGR, SRPK2, TMEM88, SNW1, CD99L2, SELE,
SELL, AVIL, MARS2, MX2, EPB41, IGLV3-19, PRDM5, IL3, GNAQ, TBX5, IGHV3-30, MARVELD3, MCM7, CDH4, ANXA7, GOT2, SPTB, NTS, PDGFB, PDE12, GAST, PSMC6, SNRPB, CD5, TAGLN,
BNIPL, UMPS, L1CAM, HLA-DRB4, CD2, NDUFS7, AQP3, WDR13, IGIP, PRTG, AMFR, DACH1, IFNA6, RTN1, DSP, FGL1, ST6GALNAC5, SEZ6L, TIMM8A, EMILIN2, SMARCA4, LIG4, WDR11, PPID, CCNB3,
APRT, ADGRG6, XPO1, PTPRG, ITGB2, ITGAL, VEGFD, BATF2, FZD5, FAS, PBX1, BHMT2, AP1S1, ANXA10, PTPN1, ADAT2, SULF2, PCDH19, IFNG, NPY, CLDN4, KCNA5, UPK3A, COL4A5, PYGB,
ADARB1, PPP1R12A, POMC, PYGL, GRIA4, MAGEA12, PYGM, PAX4, AQP1, IGSF5, NTRK1, COX5B, WNT2, NUDT1, TPI1, IL12RB2, STRAP, SLC7A5, M6PR, SELPLG, CLIC4, TJP3, MRAP, MIR197, CCNA2,
PNMA6A, FUT7, POU5F1, DNASE1, SENP3, CDH5, ERCC6, MADD, CT45A1, FTSJ1, SLC2A1, KCNK6, MPP3, ROS1, LHCGR, FKBP5, SMUG1, SFRP2, PTP4A1, ADORA2B, ATF1, GP9, IGSF3, SCGB1D1, SSTR3,
LRP1B, NPL, SMCP, KCNE2, NEUROD1, NR1H4, RAD18, ADAM28, GTF2H2, SGK1, AK2, REV3L, MKI67, CASD1, TSHB, GIPR, PCDH12, AMOTL1, PLCB3, PRAMEF20, GCK, NCR1, NRCAM, SVIL, CLCNKB,
ECI2, IFNA4, CD8A, MAP2K4, FUT9, TPTE, CETN2, ORAI3, FFAR3, RSPO3, H3C7, H3C8, H3C4, H3C12, H3C11, RAD23B, HDLBP, SRRM2, H3C2, RNF146, KRT75, SLC29A1, ABCC11, KIR3DL1, ADRB1,
NMBR, DDC, RARA, TFPI2, VGF, FDFT1, NEUROG3, GP5, CENPV, RAP2A, CD9, GAGE1, CHSY1, ERVW-1, ARID2, AKAP1, CD79A, COL4A3, DUSP6, EMB, RDX, PRKCE, RPL19, MC4R, MICA,
PYM1, SLC2A2, KCNQ3, HMGN2, KRT5, HLA-G, PIAS1, PDZD2, DNAJC5, FUT5, NCKAP1, FLNA, H3C6, CRMP1, DYNLRB1, SRPK1, PPP2R5B, RBL2, PGRMC1, KCNQ4, NECTIN2, TXNDC5, PLIN2, BCL2L2, HBA1,
SBDS, MYO10, IGF2R, PAX6, H3C3, H3C10, SPP1, KCNB1, BAK1, LCTL, PARP4, GUSB, CASR, PCDH7, H3C1, HBA2, FLII, ASIC2, TRIM28, ESRP2, PDCD2, CD8B, SLC28A3, EEF2, PTPN13,
IL2RA, PNP, CLIC1, ACKR1, TAP1, UGT1A1, ITGB5, SLC29A2, IGLV5-48, KCNK2, MSN, CDC42, DBN1, C2, OPTC, MIR107, CDA, HLA-E, NHERF2, SNRPE, GRM1, STX5, VAMP4, MYO6, INSL5,
CXCR2, RXFP4, CROCC, LARGE2, TEK, ZNF185, JAML, TBXA2R, PRKN, FST, YARS1, CPE, AMACR, PCDH11Y, LTA, MMP28, CALM3, MAGEE1, CALM2, GP6, CALM1, DOK5, FASN, IL20RA, AURKA,
CD38, IRS2, PIGG, EIF2B5, CXCL9, TBX1, PNMA2, HTR3A, PAQR7, GSN, GGH, HRG, PCDH11X, ADGRB1, TAS2R38, IGLV2-8

Gene list: non-small cell lung cancer cell
A general term comprising all lung carcinomas except small cell carcinoma, and including adenocarcinoma of the lung, large cell carcinoma, and squamous cell carcinoma. (BRENDA Tissue and Enzyme Source Ontology, BTO_0002058)
